lipid droplet
Bos taurus, Gene Ontology annotations

An intracellular non-membrane-bounded organelle comprising a matrix of coalesced lipids surrounded by a phospholipid monolayer. May include associated proteins.

Identifier: GO:0005811
Synonyms: adiposome; lipid body; lipid particle
Parent terms: is a intracellular membraneless organelle
Aspect: cellular component
Evidence codes: IBA biological aspect of ancestor; IEA electronic annotation; ISS sequence or structural similarity

Genes annotated directly (10):
- CIDEA (cell death inducing DFFA like effector a): colocalizes with, IEA | located in, IEA
- CIDEB (cell death inducing DFFA like effector b): is active in, ISS; IBA | located in, ISS; IEA
- CIDEC (cell death inducing DFFA like effector c): is active in, ISS; IBA | located in, ISS; IEA
- DGAT2 (diacylglycerol O-acyltransferase 2): colocalizes with, ISS | located in, ISS; IEA
- FABP4 (fatty acid binding protein 4, adipocyte): is active in, IEA
- OSBPL2 (oxysterol binding protein like 2): colocalizes with, IEA
- PLIN2 (perilipin 2): located in, IEA; ISS | is active in, IBA | part of, ISS
- PLIN5 (perilipin 5): colocalizes with, ISS | is active in, IBA | located in, ISS; IEA | part of, IEA
- PNPLA2 (patatin like phospholipase domain containing 2): is active in, IBA; ISS | located in, IEA; ISS
- PRKACA (protein kinase cAMP-activated catalytic subunit alpha): is active in, IEA

Genes annotated directly: located in, IEA (37):
ABHD5, ALOX12, ALOX12B, ALOX15B, ALOX5, ALOXE3, APOB, CKAP4, DHRSX, EHD1, GAPDH, GBF1, HSD17B11, HSD17B13, LDAF1, LDAH, LMLN, LOC100297709, LOC512869, LOC616304, LPCAT2, PLIN1, PLIN3, PLIN4, PNPLA3,
PNPLA7, RAB3GAP1, RAB5C, RAP1B, SET, SMPD1, STARD13, TAOK3, TMEM135, VCP, VPS13A, ZW10

Genes annotated directly: is active in, IBA (7):
ACSL4, ADIG, PNPLA1, LOC508916, SDR16C6, ABHD4, DHRS3

Genes annotated directly: located in, IEA; ISS (7):
- IRAK1 (interleukin 1 receptor associated kinase 1)
- RAB7A (RAB7A, member RAS oncogene family)
- LIPE (lipase E, hormone sensitive type)
- RSAD2 (radical S-adenosyl methionine domain containing 2)
- BSCL2 (BSCL2 lipid droplet biogenesis associated, seipin)
- IRGC (immunity related GTPase cinema)
- NSDHL (NAD(P) dependent steroid dehydrogenase-like)

Genes annotated directly: located in, ISS; IEA (13):
AIFM2, ALOX15, C18H19orf12, C24H18orf32, FAF2, PISD, PRPF19, RAB18, RBP1, SIGMAR1, SPART, TRAF6, UBE2G2

Genes annotated directly: is active in, IBA | located in, IEA (5):
RDH10, LSS, ACSL3, ZFYVE1, SCCPDH
